GO term: blood vessel diameter maintenance
Species: Danio rerio
Database: Gene Ontology annotations
Description: Any process that modulates the diameter of blood vessels.
Identifier: GO:0097746
Synonyms: blood vessel diameter homeostasis; regulation of blood vessel diameter
Parent terms: is a vascular process in circulatory system; is a regulation of tube diameter; part of blood circulation
Child terms with annotated genes: regulation of vasoconstriction (15); vasoconstriction (11); vasodilation (1)
Aspect: biological process
Evidence codes: IEA electronic annotation; IMP mutant phenotype

Genes annotated directly (1):
- acvrl1 (activin A receptor like type 1): acts upstream of or within, IMP PMID:21389051

Genes annotated directly: involved in, IEA (5):
urp1, uts2r4, uts2a, uts2b, uts2r5

Further genes annotated to more specific terms (25):
oxtra, bdkrb2, si:ch211-202p1.5, htr7a, agtr1b, htr7c, htr7d, ednrab, si:dkey-63b1.1, htr7b, edn3b, avpr2b.1, avpr2ab, agtr1a, edn2, ednrba, ednrbb, avpr2aa, calhm5.1, htr1aa, adra2c, adrb3a, oxtrb, adra2db, adra1d
